Gene list: HUT102
Species: Homo sapiens
Database: Harmonizome dataset CCLE Cell Line Gene Expression Profiles
Description: disease: lymphoma; mycosis fungoides (Cell Line Ontology, CLO_0004303)
Set type: cell line
Association: gene-cell line associations by differential expression of gene across cell lines
Measurement: gene expression by microarray

High expression (650):
IL9, GPR171, CCL1, TRAV12-2, GBP5, TNFRSF18, IL13, OLIG3, IL15, FNDC9, DNAAF6, GLI2, LAT, RRN3P2, JAML, IL2RA, TNFRSF4, GZMA, IL2RB, ASB3, PBX4, ETV7, RALGDS, IGFLR1, SPATA3,
RNF213, S1PR4, GGTA1P, RBM19, SYTL3, ITGAX, IL32, SOCS1, GUSB, CFLAR, PRR5, TANK, LOC100506675, ZCCHC2, PIK3R5, CSF2, CD2, CCR5, GPR34, CD5, IL17A, TRAV13-1, RGS6, CDC20B, CD247,
FANK1, PMCH, CD6, SNAP25, FLT3LG, CLEC2D, OSTF1, HAVCR2, SLC75A1, CSNK1G1, KCTD17, SLC25A31, GRAMD1A, BTG2, STK10, SLC66A2, CCDC102A, CFAP57, ARL6IP5, OR2W1, IL5, FLJ31104, TRAT1, IL10RA, TRAF3IP3,
RASAL3, SP100, SAMD10, NOP14-AS1, MRGPRX1, IL3RA, IKZF4, IFNG, GADD45G, TWF2, ANKRA2, DUSP2, FAM89B, CYTH4, AHI1, CCND2, LOC286177, GVINP1, OR51M1, GNLY, CCL17, CCR4, DEFB119, LIN7A, DMD,
SPATA31D1, LTA, CAMK1, XCL1, KRTAP4-3, MCOLN2, PTGER4, TBC1D2B, CBR3, AUH, NCDN, TPRG1, NMRK1, AOAH, HLA-J, LOC146513, CTLA4, NME7, TRAC, MYF6, EHBP1L1, FGFBP2, MS4A6E, USP12, C20orf204,
DDIT4L, SAMD3, TNIP2, ADORA2A, PTGIR, DRC2, MLNR, MFSD6L, ICOS, PIK3R6, EVI5, NICN1, SFT2D2, HOPX, GBP2, LSP1, XPC, CYP19A1, CD226, GZMB, FDXR, SEMA4D, NLRC5, ZBED2, LINC01588,
PTH, FMNL1, SLC9A9, FURIN, SAA3P, PLK3, ADGRE5, VDR, PNLIP, PPM1M, TRERF1, SNAP47, KRT25, RBL2, TNFRSF1B, TYK2, YPEL2, LINC00184, TSGA10, CMTM3, LINC00515, CD80, DNAI2, PPP4R1L, ANXA11,
C17orf58, PTPRCAP, EYS, PEX5L-AS2, AKNA, SIRAL2, TMEM163, HCP5, CRYBB2, ZDHHC18, LCE1B, LDLRAD4, STAB2, NFATC2IP, KRT79, HLA-DQA1, TRADD, CISH, DENND1C, ZDHHC14, AGBL2, SSH1, IGLV9-49, DDB2, NLRC3,
MZT2B, JUND, CLDND1, IQGAP2, PPP1R21, SBF1, CDYL2, PLA2G2E, CCR7, TAP1, RYBP, IGSF9B, HLA-DPB1, IQCF5, BLM, NKAPL, BATF, PIDD1, SIM1, MAPK8, CD86, DPPA5, TENT4B, CRTAM, CRACDL,
PRDM1, LRRC52, FRMD8, SNX29, CREM, HLA-F, PI16, SH3BP2, SP110, ZNF830, ASMT, GPSM3, PXYLP1, NLRP9, CCL22, RSPO1, TTLL11, OTX1, PARP10, OR7A10, ASXL1, CD4, ITK, DOK2, PDE3B,
TMEM140, TNFAIP3, ITGB2, S1PR1, SLA, DAZL, FAM9A, RNF19B, CYP2C19, CERS5, C1orf50, ZC3HAV1, NFIL3, DOCK2, KCNAB2, IRF1, DNAJC18, NFATC3, RNF133, PPCDC, RIOX2, PSTPIP1, MFHAS1, MAPKAPK3, PTPN4,
GPR132, MYO1G, HEXA-AS1, BTN3A2, SFXN2, SP140L, HMHB1, TRIM69, FAM219A, CALR3, LOC285593, TAGAP, EBI3, IL27RA, TGFBR3, EGR2, CYTIP, HEMK1, AIM2, HLA-DQB1, STK17A, BLZF1, LRRN3, UBQLN3, ILDR1,
APOBEC3F, SLC35G3, CD96, ACSM1, OTUD5, INPP1, IL26, TRIAP1, HHIP, NKG7, TRAF1, CASP7, IL12RB1, TBC1D21, TTTY11, CCNDBP1, ABCD2, CHMP4A, POPDC2, FETUB, LINC00540, PATL2, GNRH1, NCOA1, CD53,
CD40LG, PIWIL2, MAP3K20-AS1, HELB, FAM170A, RPS6KA1, LOC338963, XPO6, MB21D2, PPP1R16B, ZNF267, TPH2, OR2B2, LINC00687, ADPRH, OCLM, CSRNP1, CRYBG3, RCAN2, KRTAP7-1, SLC26A11, CSF2RB, CHRNA10, HMGN3, SYTL2,
ISCU, DUSP21, ABI3, GPR15, TNFSF8, CD70, ZNF671, ENPP6, SNX4, HOMEZ, LOC100130502, SEPHS2, FAM110A, TNNC2, PSD4, ZBTB32, GRIN2A, BATF3, SCAI, CST5, BCL3, UBASH3A, ANKRD44, NHLH2, NOP14,
AVPR1A, CALHM1, KCNT1, SLC39A14, SQOR, TNFRSF14, CD58, TNFRSF8, MAPKBP1, CACNG3, SMCO4, SARAF, CCL5, MIR155HG, RUNX3, MIIP, TBX21, SATB1, LINC00174, TCTN3, CDH8, CD7, FGD3, GPR68, TMEM217,
PLEKHF1, PCDH11X, UBR2, FAM167A, SYNE3, TTTY10, CD83, HUS1B, HLA-G, DYDC1, CDKN1A, RSPH3, SAMD9L, JUNB, CES4A, MEPE, DGKA, CREB3L3, ARPC2, SCARNA17, ABTB1, LRP2BP, FLYWCH1, TNFSF4, GNG2,
TMPRSS6, WRAP73, TBC1D10C, NEAT1, TRBC2, BLTP3B, CASP3, C8B, THEMIS, IL2RG, FAS, KLF13, RASSF5, CYLD, APOBEC3G, MAMDC4, IL6ST, OSM, LIPI, LOC100506459, C19orf12, GIMAP6, PLEKHG7, ACSM5, GPR174,
PRLHR, SERPINB12, HEXD, SGSM1, POU3F1, IFNA2, LYZL6, CTC1, SLC26A1, OR10C1, DDX3Y, ANKRD34C, SPTY2D1, SLC25A45, IGHV3-7, PTPN22, STK17B, INSL6, APOL4, DNAH8, IL21R, SLC6A4, CD3D, KRT77, UBR1,
LHFPL3, LY86-AS1, PLCG1, TBX19, SSTR3, GPR82, ZFYVE28, HTR1A, CEP85L, ZNF589, GRIK1-AS1, POU3F3, CD3E, EVL, RHOG, WIPF1, GPR183, BTN3A1, ADCY4, AVP, SNORA74A, PLEKHO2, MARCHF8, IRF2, APBA3,
HMCN2, LOC286114, ADORA2A-AS1, TREH, PIK3CD-AS1, CCL4, SP4, PLEKHA2, AHI1-DT, KCNA3, RPS6KA5, RASGRP1, PDE6C, TINF2, DCST2, TFEB, KLHL4, LRRC37A5P, GIMAP2, CATSPERD, BCAT2, STK4, RYR2, LINC00347, PRMT9,
MR1, IL5RA, MPHOSPH8, LOXHD1, HPGD, PXT1, UBA3, CHST7, ZNF541, DLG4, LOC100506999, PEX5L, ZSCAN25, PGLYRP2, LSM6, EDARADD, ASB2, HLA-C, GNPTAB, UTS2B, IQSEC1, RBM17, HDIP1, KIAA0319L, CTSC,
PIK3R1, FASLG, CRYGB, LINC00615, RAB33A, SLAMF1, GZMH, CRYGA, R3HDML, PMAIP1, ITIH4, PLAGL2, TMEM71, PPP3CC, CCR1, TEX29, P2RX7, CCDC197, STX11, TRPV2, CD3G, WAS, SRD5A2, CACNA1E, LOC100131564,
TRIM40, ZIM3, SIGLEC17P, ITGB7, GBP4, RFTN1, SH2D1A, CYP1B1-AS1, PPP1R18, FIGLA, NCR3, GARIN5B, LOC100652999, CSRP3, PCDHGA9, LOC100507384, ST8SIA4, MTTP, GIT2, EID1, UPB1, TNF, MCOLN3, FARS2, LPXN,
TRAF3, CCR6, PPP1R7, APOBEC3C, UNC13D, EXOC2, INPP5K, FGGY, JAKMIP1, GNGT2, TRBV7-3, HLA-DMA, IL4R, PLCL2, PTGDR2, NANOS3, TULP1, FGF4, NIBAN1, STARD8, GRIN1, RAC2, CMAHP, ITGAL, ZAP70,
RFX7, PVALB, RABGAP1L, ATF3, RNF32, GTF2B, ATP8B4, CXCL10, KMT2A, FAM24A, FBXO6, ADAM7, GRK3, SNX11, RAB9B, DPPA4, LINC00158, TRIM50, POLH, NTAN1, FNBP1, PIM1, WASHC3, MEP1B, ARHGAP45

Low expression (231):
C15orf61, KIRREL2, TNP2, DRC5, CCDC140, QRFPR, ZNF16, LOC100506470, CCL8, USP54, SPDYA, LOC100506047, PTGES2, LOC100506368, CCDC27, ARMCX5, SELENON, SPRED2, KDELR2, DGKD, UMODL1, LOC647323, CDIN1, SLC44A1, SYPL1,
SEPTIN12, RELL1, FNDC5, ZDHHC9, ZNF44, ZNF354A, NOS1AP, USP31, ZNF252P, VEGFA, KANK2, MTFR1, USP6NL, SUCO, GPR3, PDK1, ZNF823, KRABD1-AS1, ABHD17C, KASH5, HOXD4, CALU, NR1D2, ZNF22-AS1, ENTR1,
ANAPC13, DNAH11, ZNF700, NDUFS8, MAFG-AS1, SNX2, BFSP1, LRP6, GSR, ACP6, NXPH4, ESYT3, CUX1, HOXA6, TEKT2, EFNA3, SNN, ZNF629, ZNF573, ZNF628, MPP3, DRC4, CDK16, VGLL4, PDIA5,
PEX5, ADGRE3, UCMA, TMEM9, BACH1, HSPB3, CARMIL1, SIGLEC9, XYLB, WWC2, SEPTIN4, DAG1, NRSN1, NHSL1, TSC22D1, SSX2IP, CAMK2G, PHEX, ACCS, IGHV3-72, BID, DLG1, TSC22D2, TEAD3, WDR62,
ZNF778, IQGAP3, PACRGL, ZNF558, DUSP3, ZNF625, P3H4, SIK1, FRAS1, HSF2BP, NR5A1, TOMM20, ZKSCAN2, TMEM147, CILP2, ZNF57, SMYD2, SLC7A10, GLCE, ZNF253, ZNF32, NXPE4, KCNC4, RAB20, GRAMD4,
ANKS1A, ZNF835, SBF2, CLDN8, NOCT, BPNT2, THRA, DCTN4, OCRL, MAB21L1, PKP4, EPHB3, STAU1, CCNYL1, ACACA, ATP1A1, PGRMC2, DNMT3B, CP, COX4I2, ZNRF3, SMIM10, GP9, GORASP2, KLF1,
MORF4L2, STBD1, ARPC1A, PRPF40B, PALS1, CKAP4, TDRG1, FKBP14, STX3, LOC100506286, SAMD15, MMD2, SLITRK2, ZNF514, USP27X, RHOBTB3, TBKBP1, CHCHD6, SOX14, HACD3, LMNB2, HECW1, SAGE1, LRRC59, TSPAN6,
IMPA2, ZNF286A, HMGB3, MYBBP1A, SCRN1, EFHC1, SLC20A2, SYT2, CTBP2, ASB11, ZNF784, MOCOS, SCML1, CC2D1A, KCNQ1, ATP10B, ZNF260, TYRO3, SULT1E1, ZNF440, LCN12, WASF1, GAL3ST2, ANPEP, EI24,
TRDV3, CLOCK, TSPAN3, ZCCHC14, RPS6KL1, DNMBP, PTPRS, TMEM221, GCNT4, INSR, HSD3B2, MOK, PPFIA1, ZNF879, ARHGEF40, XPOT, DENND5B, PRDX4, PRRG1, CUEDC1, MPZL1, DBN1, ZNF677, S100A16, SYT16,
RTN4R, UBE2E1, TJP1, DHX57, CYP39A1, CFAP47
